Relations of Homo sapiens EIF3B in MSigDB transcription factor motif sets, through Pathway Commons

EIF3B has its expression controlled by EGR2; HMX1; MAX; MYC.